sexual
Homo sapiens, Harmonizome dataset GeneRIF Biological Term Annotations

Set type: biological term
Association: gene-biological term associations from literature-supported statements describing functions of genes
Measurement: association by literature curation

Genes (81):
- CREB1 (cAMP responsive element binding protein 1)
- SRD5A2 (steroid 5 alpha-reductase 2)
- CLEC4M (C-type lectin domain family 4 member M)
- MTHFR (methylenetetrahydrofolate reductase)
- MTOR (mechanistic target of rapamycin kinase)
- ITM2A (integral membrane protein 2A)
- TPH2 (tryptophan hydroxylase 2)
- MUC6 (mucin 6, oligomeric mucus/gel-forming (gene/pseudogene))
- AVP (arginine vasopressin)
- GH1 (growth hormone 1)
- FNDC5 (fibronectin type III domain containing 5)
- CRHR1 (corticotropin releasing hormone receptor 1)
- AKR1C1 (aldo-keto reductase family 1 member C1)
- HGF (hepatocyte growth factor)
- PGK2 (phosphoglycerate kinase 2)
- ARG2 (arginase 2)
- FKBP5 (FKBP prolyl isomerase 5)
- LEPR (leptin receptor)
- TSPY1 (testis specific protein Y-linked 1)
- AKR1D1 (aldo-keto reductase family 1 member D1)
- PPP1R12A (protein phosphatase 1 regulatory subunit 12A)
- SOX9 (SRY-box transcription factor 9)
- SHBG (sex hormone binding globulin)
- SERPINA12 (serpin family A member 12)
- APP (amyloid beta precursor protein)
- BDNF (brain derived neurotrophic factor)
- OPRM1 (opioid receptor mu 1)
- GPAT4 (glycerol-3-phosphate acyltransferase 4)
- TACR3 (tachykinin receptor 3)
- TGFB1 (transforming growth factor beta 1)
- KISS1 (KiSS-1 metastasis suppressor)
- CYP19A1 (cytochrome P450 family 19 subfamily A member 1)
- COMT (catechol-O-methyltransferase)
- ABCB1 (ATP binding cassette subfamily B member 1)
- CXCL12 (C-X-C motif chemokine ligand 12)
- PIK3CA (phosphatidylinositol-4,5-bisphosphate 3-kinase catalytic subunit alpha)
- ESR2 (estrogen receptor 2)
- MAOA (monoamine oxidase A)
- ADIPOQ (adiponectin, C1Q and collagen domain containing)
- CD4 (CD4 molecule)
- HTR1B (5-hydroxytryptamine receptor 1B)
- ASIP (agouti signaling protein)
- HSD17B3 (hydroxysteroid 17-beta dehydrogenase 3)
- ITGA4 (integrin subunit alpha 4)
- CRP (C-reactive protein)
- ESR1 (estrogen receptor 1)
- MRC1 (mannose receptor C-type 1)
- DRD2 (dopamine receptor D2)
- CYP3A4 (cytochrome P450 family 3 subfamily A member 4)
- NPY (neuropeptide Y)
- VEGFA (vascular endothelial growth factor A)
- APOE (apolipoprotein E)
- AKR1C4 (aldo-keto reductase family 1 member C4)
- SHH (sonic hedgehog signaling molecule)
- LEP (leptin)
- DRD4 (dopamine receptor D4)
- ITGB7 (integrin subunit beta 7)
- ADD1 (adducin 1)
- SLC6A4 (solute carrier family 6 member 4)
- HTR2A (5-hydroxytryptamine receptor 2A)
- IL6 (interleukin 6)
- NR3C1 (nuclear receptor subfamily 3 group C member 1)
- NR0B1 (nuclear receptor subfamily 0 group B member 1)
- TSPYL2 (TSPY like 2)
- SGK1 (serum/glucocorticoid regulated kinase 1)
- PCDH11Y (protocadherin 11 Y-linked)
- IL4R (interleukin 4 receptor)
- SPATA16 (spermatogenesis associated 16)
- SERPINA6 (serpin family A member 6)
- NR0B2 (nuclear receptor subfamily 0 group B member 2)
- AR (androgen receptor)
- MGMT (O-6-methylguanine-DNA methyltransferase)
- MSMB (microseminoprotein beta)
- S100B (S100 calcium binding protein B)
- POR (cytochrome p450 oxidoreductase)
- PCDH11X (protocadherin 11 X-linked)
- DHH (desert hedgehog signaling molecule)
- CRHR2 (corticotropin releasing hormone receptor 2)
- IGF1 (insulin like growth factor 1)
- LHCGR (luteinizing hormone/choriogonadotropin receptor)
- CD209 (CD209 molecule)
